adenine nucleotide transport
Homo sapiens, Gene Ontology annotations

The directed movement of adenine nucleotides, ATP, ADP, and/or AMP, into, out of or within a cell, or between cells, by means of some agent such as a transporter or pore.

Identifier: GO:0051503
Parent terms: is a purine nucleotide transport
Child terms with annotated genes: ADP transport (12); ATP transport (22); NAD transport (5); 3'-phosphoadenosine 5'-phosphosulfate transport (2); cAMP transport (2); AMP transport (2); cyclic-GMP-AMP transmembrane import across plasma membrane (7); 5'-adenylyl sulfate transmembrane transport (2)
Aspect: biological process
Evidence codes: IDA direct assay; IMP mutant phenotype

Genes annotated directly (3):
- SLC25A24 (solute carrier family 25 member 24): involved in, IDA PMID:15123600
- SLC25A5 (solute carrier family 25 member 5): involved in, IMP PMID:19116139
- SLC25A23 (solute carrier family 25 member 23): involved in, IDA PMID:15123600

Further genes annotated to more specific terms (34):
- ABCC4 (ATP binding cassette subfamily C member 4 (PEL blood group))
- ABCC5 (ATP binding cassette subfamily C member 5)
- ABCC6 (ATP binding cassette subfamily C member 6)
- ADCY10 (adenylate cyclase 10)
- ANKH (ANKH inorganic pyrophosphate transport regulator)
- CALHM1 (calcium homeostasis modulator 1)
- CALHM2 (calcium homeostasis modulator family member 2)
- CALHM3 (calcium homeostasis modulator 3)
- CALHM6 (calcium homeostasis modulator family member 6)
- CD47 (CD47 molecule)
- CR1 (complement C3b/C4b receptor 1 (Knops blood group))
- LRRC8A (leucine rich repeat containing 8 VRAC subunit A)
- LRRC8B (leucine rich repeat containing 8 VRAC subunit B)
- LRRC8C (leucine rich repeat containing 8 VRAC subunit C)
- LRRC8E (leucine rich repeat containing 8 VRAC subunit E)
- PANX1 (pannexin 1)
- SHOC2 (SHOC2 leucine rich repeat scaffold protein)
- SLC17A9 (solute carrier family 17 member 9)
- SLC19A1 (solute carrier family 19 member 1)
- SLC25A17 (solute carrier family 25 member 17)
- SLC25A25 (solute carrier family 25 member 25)
- SLC25A31 (solute carrier family 25 member 31)
- SLC25A4 (solute carrier family 25 member 4)
- SLC25A41 (solute carrier family 25 member 41)
- SLC25A42 (solute carrier family 25 member 42)
- SLC25A47 (solute carrier family 25 member 47)
- SLC25A51 (solute carrier family 25 member 51)
- SLC25A52 (solute carrier family 25 member 52)
- SLC25A53 (solute carrier family 25 member 53)
- SLC25A6 (solute carrier family 25 member 6)
- SLC35B1 (solute carrier family 35 member B1)
- SLC35B2 (solute carrier family 35 member B2)
- SLC35B3 (solute carrier family 35 member B3)
- SLC46A2 (solute carrier family 46 member 2)
